microRNA set: Vti1a
Species: Mus musculus
Database: miEAA, miRTarBase mature

microRNAs (1):
mmu-miR-223-3p
